# ruffle assembly

Organism: Xenopus tropicalis
Source: Gene Ontology annotations
Aspect: biological process
Evidence codes: IBA biological aspect of ancestor

The aggregation, arrangement and bonding together of a set of components to form a ruffle, a projection at the leading edge of a crawling cell; the protrusions are supported by a microfilament meshwork. The formation of ruffles (also called membrane ruffling) is thought to be controlled by a group of enzymes known as Rho GTPases, specifically RhoA, Rac1 and cdc42.

Genes annotated directly (1):
- aif1l (allograft inflammatory factor 1-like): involved in, IBA

Identifier: GO:0097178
Synonyms: membrane ruffle formation; membrane ruffling
Parent terms: is a ruffle organization; is a plasma membrane bounded cell projection assembly
